Organism: Homo sapiens
Source: Enrichr library Rummagene transcription factors
Set type: gene sets mined from supplementary tables of open-access papers
Resource: https://rummagene.com/

Genes (81):
ADM AGRP CCL18 CCL2 CCL20 CCL3 CCL3L1 CCL3L3 CCL4 CCL4L1 CCL4L2 CD40 CD40LG CHI3L1 CSF1 CSTB CTSD CTSL CTSV CX3CL1 CXCL1 CXCL16 CXCL2 CXCL3 CXCL5
CXCL6 EGF ESM1 FABP4 FAS GAL GDF15 HAVCR1 HGF IKBKG IL16 IL18 IL1RN IL27 IL6 IL6R ITGB1BP2 KITLG KLK11 KLK6 LEP MB MMP10 MMP12 MMP3
MMP7 MPO NGF PAPPA PECAM1 PLAUR PRL PTX3 REN RETN RNASE2 RNASE3 SELE SELPLG SIRT2 SPON1 SRC TEK TF TNFRSF10A TNFRSF10B TNFRSF10C TNFRSF10D TNFRSF11B TNFRSF1A
TNFRSF1B TNFSF10 TNFSF11 TNFSF14 VEGFD XPNPEP2

Set: PMC8850399-DataSheet1.xlsx-Suppl Table 4-Supplementary Table 4 MR Results Of VAT To 90 Proteins NR3C2
Study: PMC8850399
